NONHSAG013533
Homo sapiens, miEAA, NPInter mature

microRNAs (6):
hsa-miR-219a-5p, hsa-miR-4429, hsa-miR-320b, hsa-miR-542-3p, hsa-miR-320d, hsa-miR-320c
